# HG-5-88-01

Organism: Homo sapiens
Source: KEA3, KinomeScan library
Content: kinases bound by a drug in KINOMEscan assays

Kinases bound (68):
- BLK (BLK proto-oncogene, Src family tyrosine kinase)
- CSNK1A1L (casein kinase 1 alpha 1 like)
- FLT3 (fms related receptor tyrosine kinase 3)
- CLK3 (CDC like kinase 3)
- CLK4 (CDC like kinase 4)
- CHEK2 (checkpoint kinase 2)
- ROS1 (ROS proto-oncogene 1, receptor tyrosine kinase)
- MK01
- FER (FER tyrosine kinase)
- PLK1 (polo like kinase 1)
- KIT (KIT proto-oncogene, receptor tyrosine kinase)
- RPS6KA6 (ribosomal protein S6 kinase A6)
- ALK (ALK receptor tyrosine kinase)
- CAMK2A (calcium/calmodulin dependent protein kinase II alpha)
- SRMS (src-related kinase lacking C-terminal regulatory tyrosine and N-terminal myristylation sites)
- AXL (AXL receptor tyrosine kinase)
- MAPK10 (mitogen-activated protein kinase 10)
- TTK (TTK protein kinase)
- IRAK3 (interleukin 1 receptor associated kinase 3)
- FES (FES proto-oncogene, tyrosine kinase)
- RPS6KA1 (ribosomal protein S6 kinase A1)
- FRK (fyn related Src family tyrosine kinase)
- MYO3B (myosin IIIB)
- SLC12A7 (solute carrier family 12 member 7)
- MERTK (MER proto-oncogene, tyrosine kinase)
- MP2K4
- IGF1R (insulin like growth factor 1 receptor)
- LTK (leukocyte receptor tyrosine kinase)
- TNK1 (tyrosine kinase non receptor 1)
- PLK4 (polo like kinase 4)
- COQ8B (coenzyme Q8B)
- KKCC1
- PHKG2 (phosphorylase kinase catalytic subunit gamma 2)
- SRC (SRC proto-oncogene, non-receptor tyrosine kinase)
- ERBB4 (erb-b2 receptor tyrosine kinase 4)
- PTK6 (protein tyrosine kinase 6)
- ABL1 (ABL proto-oncogene 1, non-receptor tyrosine kinase)
- GAK (cyclin G associated kinase)
- CSNK1E (casein kinase 1 epsilon)
- TIE1 (tyrosine kinase with immunoglobulin like and EGF like domains 1)
- HCK (HCK proto-oncogene, Src family tyrosine kinase)
- MAPK8 (mitogen-activated protein kinase 8)
- MP2K3
- INSR (insulin receptor)
- DCLK1 (doublecortin like kinase 1)
- EPHA7 (EPH receptor A7)
- SLK (STE20 like kinase)
- LCK (LCK proto-oncogene, Src family tyrosine kinase)
- CAMKK2 (calcium/calmodulin dependent protein kinase kinase 2)
- STK33 (serine/threonine kinase 33)
- STK32B (serine/threonine kinase 32B)
- RPS6KA2 (ribosomal protein S6 kinase A2)
- BTK (Bruton tyrosine kinase)
- ERBB2 (erb-b2 receptor tyrosine kinase 2)
- CLK1 (CDC like kinase 1)
- CLK2 (CDC like kinase 2)
- EGFR (epidermal growth factor receptor)
- EPHA1 (EPH receptor A1)
- INSRR (insulin receptor related receptor)
- MKNK2 (MAPK interacting serine/threonine kinase 2)
- MYO3A (myosin IIIA)
- PHKG1 (phosphorylase kinase catalytic subunit gamma 1)
- TNK2 (tyrosine kinase non receptor 2)
- COQ8A (coenzyme Q8A)
- MYLK (myosin light chain kinase)
- STK32C (serine/threonine kinase 32C)
- PTK2B (protein tyrosine kinase 2 beta)
- PTK2 (protein tyrosine kinase 2)
